CTK1 (cyclin-dependent serine/threonine protein kinase CTK1)
Saccharomyces cerevisiae, TFLink, small- and large-scale evidence

Targets (119):
- ADA2 (chromatin-binding transcription regulator ADA2)
- ADE16 (bifunctional phosphoribosylaminoimidazolecarboxamide formyltransferase/IMP cyclohydrolase ADE16)
- ADK1 (adenylate kinase ADK1)
- ADY4 (Ady4p)
- AGE1 (GTPase-activating protein AGE1)
- AIM29 (Aim29p)
- AIM36 (Aim36p)
- AMD2 (putative amidase)
- API2 (Api2p)
- ARO8 (bifunctional 2-aminoadipate transaminase/aromatic-amino-acid:2-oxoglutarate transaminase)
- ASI1 (putative ubiquitin-protein ligase ASI1)
- ATP25 (Atp25p)
- BMT6 (25S rRNA (uracil2843-N3)-methyltransferase)
- BUD31 (U2 snRNP complex subunit BUD31)
- BUR6 (negative cofactor 2 transcription regulator complex subunit BUR6)
- CDC42 (Rho family GTPase CDC42)
- CGR1 (Cgr1p)
- CLB6 (B-type cyclin CLB6)
- CLU1 (translation initiation factor 3 subunit CLU1)
- CMP2 (calcineurin catalytic subunit A)
- COG2 (Golgi transport complex subunit COG2)
- CUE5 (ubiquitin-binding protein CUE5)
- CWH43 (Cwh43p)
- DCD1 (deoxycytidine monophosphate deaminase)
- ERP2 (Erp2p)
- ERV14 (cornichon family protein)
- ERV15 (Erv15p)
- EST3 (telomerase subunit EST3)
- FCF1 (rRNA-processing protein FCF1)
- GPH1 (glycogen phosphorylase)
- GRX3 (monothiol glutaredoxin GRX3)
- HAA1 (Haa1p)
- HHT1 (histone H3)
- HIT1 (Hit1p)
- HKR1 (Hkr1p)
- IRC13 (Irc13p)
- IRC16 (Irc16p)
- KEX1 (serine-type carboxypeptidase)
- KRE6 (beta-glucan synthesis-associated protein KRE6)
- LAG2 (Lag2p)
- MCM3 (MCM DNA helicase complex subunit MCM3)
- MDM38 (ribosome-binding protein MDM38)
- MIM1 (Mim1p)
- MLH2 (mismatch repair protein MLH2)
- MNT3 (alpha-1,3-mannosyltransferase MNT3)
- MSH4 (MutS family protein MSH4)
- MSP1 (protein-degrading AAA family ATPase MSP1)
- MTC7 (Mtc7p)
- NOT5 (CCR4-NOT core subunit NOT5)
- NUP192 (Nup192p)
- NUP2 (nucleoporin NUP2)
- PDS5 (sister chromatid cohesion factor PDS5)
- PEX27 (Pex27p)
- PHO23 (Pho23p)
- PMD1 (Pmd1p)
- PRE1 (proteasome core particle subunit beta 4)
- PRE6 (proteasome core particle subunit alpha 4)
- PRM8 (pheromone-regulated DUP240 family protein PRM8)
- PSH1 (ubiquitin-protein ligase PSH1)
- REC8 (Rec8p)
- RHB1 (putative GTPase RHB1)
- RKR1 (ubiquitin-protein ligase RKR1)
- RNH203 (Rnh203p)
- RPS15 (40S ribosomal protein uS19 RPS15)
- RPS22A (40S ribosomal protein uS8 RPS22A)
- RPS26A (40S ribosomal protein eS26 RPS26A)
- RPS8B (40S ribosomal protein eS8 RPS8B)
- RPT2 (proteasome regulatory particle base subunit RPT2)
- RRG1 (Rrg1p)
- SEC7 (Arf family guanine nucleotide exchange factor SEC7)
- SGO1 (Sgo1p)
- SIS2 (phosphopantothenoylcysteine decarboxylase complex subunit SIS2)
- SLU7 (mRNA splicing protein SLU7)
- SNA2 (Sna2p)
- SNX4 (Snx4p)
- TCM62 (Tcm62p)
- TEN1 (Ten1p)
- TGL2 (triglyceride lipase)
- THI20 (trifunctional hydroxymethylpyrimidine kinase/phosphomethylpyrimidine kinase/thiaminase)
- THI21 (bifunctional hydroxymethylpyrimidine kinase/phosphomethylpyrimidine kinase)
- THI4 (thiamine thiazole synthase)
- TIF4631 (translation initiation factor eIF4G)
- TSR4 (small subunit rRNA maturation protein TSR4)
- TY1A-A
- TY1A-DR2
- TY1A-DR4
- TY1A-DR5
- TY1A-GR3
- TY1A-LR3
- TY1A-ML1
- TY1A-ML2
- TY1A-OR
- TY1A-PL
- TY1A-PR3
- TY1B-DR4
- TY1B-DR5
- TY1B-GR3
- TY1B-LR3
- TY1B-ML1
- TY1B-ML2
- TY1B-OR
- TY1B-PL
- TY1B-PR3
- TY2A-DR3
- TY2A-F
- TY2A-OR1
- TY2B-DR3
- TY2B-F
- TY2B-OR1
- TY3A-G
- TY3B-G
- UBC8 (E2 ubiquitin-conjugating protein UBC8)
- URA10 (orotate phosphoribosyltransferase URA10)
- URA4 (dihydroorotase)
- UTP20 (Utp20p)
- UTR5 (Utr5p)
- VPS53 (Vps53p)
- VPS71 (Vps71p)
- YKU70 (ATP-dependent DNA helicase YKU70)
